Organism: Mus musculus
Source: miEAA, miRPathDB GO Biological process mature

microRNAs (3):
- mmu-miR-1191b-3p
- mmu-miR-206-3p
- mmu-miR-7650-3p

microRNA set: phosphate-containing compound metabolic process
